# response to oxidative stress

Organism: Rattus norvegicus
Source: Gene Ontology annotations
Aspect: biological process
Further genes annotated only to more specific terms: 339
Evidence codes: IBA biological aspect of ancestor; IDA direct assay; IEA electronic annotation; IEP expression pattern; IMP mutant phenotype; ISO sequence orthology; ISS sequence or structural similarity; TAS traceable author statement

Any process that results in a change in state or activity of a cell or an organism (in terms of movement, secretion, enzyme production, gene expression, etc.) as a result of oxidative stress, a state often resulting from exposure to high levels of reactive oxygen species, e.g. superoxide anions, hydrogen peroxide (H2O2), and hydroxyl radicals.

Genes annotated directly (77):
- Camk2g (calcium/calmodulin-dependent protein kinase II gamma): involved in, IDA PMID:11925434
- Ggt5 (gamma-glutamyltransferase 5): involved in, TAS PMID:9374738
- Gsr (glutathione-disulfide reductase): involved in, IEP PMID:21704983
- Prkcd (protein kinase C, delta): involved in, IMP PMID:11576956
- Gatm (glycine amidinotransferase): involved in, IEP PMID:8837048
- Prdx3 (peroxiredoxin 3): acts upstream of or within, ISO | involved in, IBA; ISO
- Atrn (attractin): involved in, IMP PMID:12654511
- Ucn (urocortin): involved in, IDA PMID:11784785
- Sod2 (superoxide dismutase 2): acts upstream of or within, ISO | involved in, IEP PMID:15485085
- Lcn2 (lipocalin 2): involved in, IEP PMID:17553663
- Abcc1 (ATP binding cassette subfamily C member 1): acts upstream of or within, ISO | involved in, IMP PMID:11208926
- Atox1 (antioxidant 1 copper chaperone): involved in, IDA PMID:10617654
- Hmox2 (heme oxygenase 2): involved in, IDA PMID:11950143; IBA; IEA
- Tat (tyrosine aminotransferase): involved in, IDA PMID:16335249
- Prkn (parkin RBR E3 ubiquitin protein ligase): involved in, ISS
- Fgf8 (fibroblast growth factor 8): involved in, IDA PMID:10350562
- Ncam1 (neural cell adhesion molecule 1): involved in, IEP PMID:16207289
- Pcna (proliferating cell nuclear antigen): involved in, IEP PMID:12969989
- Ddit3 (DNA-damage inducible transcript 3): involved in, IEP PMID:11811998
- Hmox1 (heme oxygenase 1): involved in, IDA PMID:17020887; IBA; IEA; ISO
- Mmp14 (matrix metallopeptidase 14): involved in, IEP PMID:15642321
- Prdx2 (peroxiredoxin 2): involved in, IMP PMID:17663478; IBA; ISO
- Btg1 (BTG anti-proliferation factor 1): involved in, IEP PMID:11952159
- Gclm (glutamate cysteine ligase, modifier subunit): acts upstream of or within, ISO | involved in, IMP PMID:16183645; ISS; IEA; ISO
- Prdx1 (peroxiredoxin 1): acts upstream of or within, ISO | involved in, IDA PMID:17556052; IBA
- Banf1 (barrier to autointegration nuclear assembly factor 1): involved in, ISS; IEA; ISO
- Tp53 (tumor protein p53): acts upstream of or within, ISO | involved in, IEP PMID:17600529; IEA
- Txnrd1 (thioredoxin reductase 1): involved in, IDA PMID:12435734; IEA
- Hao1 (hydroxyacid oxidase 1): involved in, IEP PMID:14578854
- Abcc2 (ATP binding cassette subfamily C member 2): involved in, IEP PMID:16785030
- Slc7a11 (solute carrier family 7 member 11): involved in, IEP PMID:16609915
- Gpx4 (glutathione peroxidase 4): involved in, IEA; ISS; ISO
- Map2k1 (mitogen activated protein kinase kinase 1): involved in, IDA PMID:16481589
- Cat (catalase): acts upstream of or within, ISO | involved in, IDA PMID:17576767; IEA
- Prdx1l1 (peroxiredoxin 1-like 1): involved in, IBA
- Rgs14 (regulator of G-protein signaling 14): involved in, IMP PMID:21255223
- Prdx4 (peroxiredoxin 4): acts upstream of or within, ISO | involved in, IBA
- Gclc (glutamate-cysteine ligase, catalytic subunit): involved in, IMP PMID:16183645; ISS; IEA; ISO
- mt-Co1 (cytochrome c oxidase I, mitochondrial): involved in, IDA PMID:17870132
- Grk2 (G protein-coupled receptor kinase 2): involved in, IDA PMID:16478977
- Psmb5 (proteasome 20S subunit beta 5): acts upstream of or within, ISO | involved in, IEA; ISO
- ENSRNOG00000069013: involved in, IBA; IEA
- Sod3 (superoxide dismutase 3): involved in, IEP PMID:15485085
- Cycs (cytochrome c, somatic): involved in, IEP PMID:11818574
- Park7 (Parkinsonism associated deglycase): involved in, IMP PMID:16227205; ISS; IBA; IEA; 1 more
- Akt1 (AKT serine/threonine kinase 1): involved in, ISS
- Tlr4 (toll-like receptor 4): involved in, IMP PMID:16847070
- Pon2 (paraoxonase 2): involved in, IEP PMID:17916643
- Slc23a2 (solute carrier family 23 member 2): involved in, IEP PMID:12887688
- Jak2 (Janus kinase 2): involved in, IMP PMID:16269269
- Ercc2 (ERCC excision repair 2, TFIIH core complex helicase subunit): acts upstream of or within, ISO | involved in, IEA; ISO
- Nfkb1 (nuclear factor kappa B subunit 1): involved in, IDA PMID:12193536
- Tor1a (torsin family 1, member A): involved in, IDA PMID:12671990
- Ercc6 (ERCC excision repair 6, chromatin remodeling factor): acts upstream of or within, ISO | involved in, IEA; ISO
- Egfr (epidermal growth factor receptor): involved in, IEP PMID:11208719
- Aldh1a1 (aldehyde dehydrogenase 1 family, member A1): involved in, IMP PMID:15623782
- Bcl2l1 (Bcl2-like 1): involved in, IEP PMID:12721309
- Btg3 (BTG anti-proliferation factor 3): involved in, IEP PMID:10564823
- Pebp1 (phosphatidylethanolamine binding protein 1): involved in, IEP PMID:18067547
- Gpx1 (glutathione peroxidase 1): acts upstream of or within, ISO | involved in, IEA
- mt-Nd3 (NADH dehydrogenase 3, mitochondrial): involved in, IDA PMID:17870132
- Mpo (myeloperoxidase): involved in, IDA PMID:12922978; IEA
- Mmp2 (matrix metallopeptidase 2): involved in, IDA PMID:15642321
- Abcb11 (ATP binding cassette subfamily B member 11): involved in, IEP PMID:16452108
- Cygb (cytoglobin): involved in, IDA PMID:11320098; IEA
- Mutyh (mutY DNA glycosylase): involved in, IDA PMID:12472901
- Oxr1 (oxidation resistance 1): involved in, TAS PMID:11237729; IBA
- Mmp9 (matrix metallopeptidase 9): involved in, IDA PMID:15642321
- Nqo1 (NAD(P)H quinone dehydrogenase 1): acts upstream of or within, ISO | involved in, IEP PMID:12011483; IEA; ISO
- Ncoa7 (nuclear receptor coactivator 7): involved in, IBA
- Txnip (thioredoxin interacting protein): acts upstream of or within, ISO | involved in, IBA; IEA; ISO
- Alad (aminolevulinate dehydratase): involved in, IEP PMID:17916976
- Ppid (peptidylprolyl isomerase D): involved in, IMP PMID:12077116
- Sod1 (superoxide dismutase 1): acts upstream of or within, ISO | involved in, IMP PMID:17663478; TAS PMID:2703531
- Ca3 (carbonic anhydrase 3): involved in, IMP PMID:10900145
- Txn2 (thioredoxin 2): involved in, IEP PMID:18441302
- Tldc2 (TBC/LysM-associated domain containing 2): involved in, IBA

Genes annotated directly: involved in, ISS; ISO (5):
Etfdh, Psip1, Naprt, Ogg1, Thg1l

Genes annotated directly: involved in, ISO (23):
Selenok, Ercc3, Psma5, Mill2, Psmb3, Oxsr1, Psma6, Psmb1, Psma2, Ubr4, Trim32, Srxn1, Psma7, Ercc1, Chrna4, Mapk8, Psmb6, Psmb4, Chek2, Psmb7, Prdx5, Sirt1, Psma3

Genes annotated directly: involved in, IEA; ISO (21):
- Ate1 (arginyltransferase 1)
- C1h19orf12 (similar to human chromosome 19 open reading frame 12)
- Dgkk (diacylglycerol kinase kappa)
- Ercc8 (ERCC excision repair 8, CSA ubiquitin ligase complex subunit)
- Fbn1 (fibrillin 1)
- Foxo4 (forkhead box O4)
- Kcmf1 (potassium channel modulatory factor 1)
- Lrrk2 (leucine-rich repeat kinase 2)
- Mt3 (metallothionein 3)
- Nfe2l2 (NFE2 like bZIP transcription factor 2)
- Nxnl1 (nucleoredoxin-like 1)
- Pink1 (PTEN induced kinase 1)
- Pnkp (polynucleotide kinase 3'-phosphatase)
- Prdx6 (peroxiredoxin 6)
- Psma1 (proteasome 20S subunit alpha 1)
- Psma4 (proteasome 20S subunit alpha 4)
- Psmb2 (proteasome 20S subunit beta 2)
- Rbpms (RNA binding protein, mRNA processing factor)
- Ripk1 (receptor interacting serine/threonine kinase 1)
- Trim25 (tripartite motif-containing 25)
- Usp25 (ubiquitin specific peptidase 25)

Genes annotated directly: involved in, IEA (18):
- Bloc1s6 (biogenesis of lysosomal organelles complex 1 subunit 6)
- Duox1 (dual oxidase 1)
- Duox2 (dual oxidase 2)
- Epx (eosinophil peroxidase)
- Gpx2 (glutathione peroxidase 2)
- Gpx3 (glutathione peroxidase 3)
- Gpx5 (glutathione peroxidase 5)
- Gpx6 (glutathione peroxidase 6)
- Gpx7 (glutathione peroxidase 7)
- Gpx8 (glutathione peroxidase 8)
- Lpo (lactoperoxidase)
- Msrb2 (methionine sulfoxide reductase B2)
- Msrb3 (methionine sulfoxide reductase B3)
- Ptgs1 (prostaglandin-endoperoxide synthase 1)
- Ptgs2 (prostaglandin-endoperoxide synthase 2)
- Pxdn (peroxidasin)
- Tpo (thyroid peroxidase)
- Txnrd3 (thioredoxin reductase 3)

Genes annotated directly: acts upstream of or within, ISO (36):
- Aaas (aladin WD repeat nucleoporin)
- Abcg2 (ATP binding cassette subfamily G member 2)
- Abl1 (ABL proto-oncogene 1, non-receptor tyrosine kinase)
- Aldh3b1 (aldehyde dehydrogenase 3 family, member B1)
- Als2 (alsin Rho guanine nucleotide exchange factor ALS2)
- Apoe (apolipoprotein E)
- App (amyloid beta precursor protein)
- Bcl2 (BCL2, apoptosis regulator)
- Blvra (biliverdin reductase A)
- Cd2ap (CD2-associated protein)
- Comt (catechol-O-methyltransferase)
- Coq7 (coenzyme Q7, hydroxylase)
- Cuedc2 (CUE domain containing 2)
- Dcaf11 (DDB1 and CUL4 associated factor 11)
- Dram1 (DNA-damage regulated autophagy modulator 1)
- Epas1 (endothelial PAS domain protein 1)
- Ero1a (endoplasmic reticulum oxidoreductase 1 alpha)
- Esyt2 (extended synaptotagmin 2)
- Esyt3 (extended synaptotagmin 3)
- Fabp1 (fatty acid binding protein 1)
- G6pd (glucose-6-phosphate dehydrogenase)
- Gab1 (GRB2-associated binding protein 1)
- Hnf1a (HNF1 homeobox A)
- Ide (insulin degrading enzyme)
- Idh1 (isocitrate dehydrogenase (NADP(+)) 1)
- Lias (lipoic acid synthetase)
- Mtf1 (metal-regulatory transcription factor 1)
- Ppif (peptidylprolyl isomerase F)
- Ppp1r15b (protein phosphatase 1, regulatory subunit 15B)
- Prnp (prion protein)
- Psen1 (presenilin 1)
- Rcan1 (regulator of calcineurin 1)
- Rcan2 (regulator of calcineurin 2)
- Rrm2b (ribonucleotide reductase regulatory TP53 inducible subunit M2B)
- Stc2 (stanniocalcin 2)
- Xpa (XPA, DNA damage recognition and repair factor)

Identifier: GO:0006979
Parent terms: is a response to stress
Child terms with annotated genes: response to reactive oxygen species (278); response to hydroperoxide (26); cellular response to oxidative stress (299); detection of oxidative stress (1); response to photooxidative stress (1)
